Organism: Homo sapiens
Source: GenCC gene-disease validity submissions

Genes (1):
- FUS (FUS DNA/RNA binding protein): limited (autosomal dominant, Ambry Genetics); limited (unknown, Labcorp Genetics (formerly Invitae)) PMID:22863194 PMID:23834483

Disease: tremor, hereditary essential, 4
Identifier: MONDO:0013888
